Organism: Homo sapiens
Source: Human Phenotype Ontology gene annotations
Further genes annotated only to more specific terms: 867

Genes with this phenotype in their diseases (6):
- CDKN2A (cyclin dependent kinase inhibitor 2A): Adrenocortical carcinoma (ORPHA:1501, frequent)
- CTNNB1 (catenin beta 1): Adrenocortical carcinoma (ORPHA:1501, frequent)
- PRKAR1A (protein kinase cAMP-dependent type I regulatory subunit alpha): Adrenocortical carcinoma (ORPHA:1501, frequent)
- TERT (telomerase reverse transcriptase): Adrenocortical carcinoma (ORPHA:1501, frequent)
- TP53 (tumor protein p53): Adrenocortical carcinoma (ORPHA:1501, frequent)
- ZNRF3 (zinc and ring finger 3): Adrenocortical carcinoma (ORPHA:1501, frequent)

Phenotype: Abnormality of reproductive system physiology
An abnormal functionality of the genital system.
Identifier: HP:0000080
Synonyms: Genital functional abnormality
Parent terms: is a Abnormality of the genital system
Child terms with annotated genes: Hypogonadism (368); Decreased fertility (408); Abnormal male reproductive system physiology (396); Abnormal female reproductive system physiology (396); Dyspareunia (38); Abnormal libido (42); Abnormal gametogenesis (17); Anorgasmia (1)
